# Avascular necrosis

Organism: Homo sapiens
Source: Human Phenotype Ontology gene annotations

A disease where there is cellular death (necrosis) of bone components due to interruption of the blood supply.

Genes with this phenotype in their diseases (53):
- NPM1 (nucleophosmin 1): Dyskeratosis congenita (ORPHA:1775, occasional)
- USP48 (ubiquitin specific peptidase 48): Cushing disease (ORPHA:96253, very rare)
- IL6ST (interleukin 6 cytokine family signal transducer): immunodeficiency 94 with autoinflammation and dysmorphic facies (OMIM:619750, 1/1)
- SLCO2A1 (solute carrier organic anion transporter family member 2A1): Pachydermoperiostosis (ORPHA:2796, occasional)
- TINF2 (TERF1 interacting nuclear factor 2): Dyskeratosis congenita (ORPHA:1775, occasional)
- TYMS (thymidylate synthetase): Dyskeratosis congenita (ORPHA:1775, occasional)
- IFNGR1 (interferon gamma receptor 1): Behçet disease (ORPHA:117, occasional)
- NOP10 (NOP10 ribonucleoprotein): Dyskeratosis congenita (ORPHA:1775, occasional)
- ELP1 (elongator acetyltransferase complex subunit 1): Familial dysautonomia (ORPHA:1764, occasional)
- TERT (telomerase reverse transcriptase): Dyskeratosis congenita (ORPHA:1775, occasional); dyskeratosis congenita, autosomal dominant 2 (OMIM:613989, 1/6)
- RTEL1 (regulator of telomere elongation helicase 1): Dyskeratosis congenita (ORPHA:1775, occasional)
- ERAP1 (endoplasmic reticulum aminopeptidase 1): Behçet disease (ORPHA:117, occasional)
- STAT4 (signal transducer and activator of transcription 4): Behçet disease (ORPHA:117, occasional)
- CDH23 (cadherin related 23): Cushing disease (ORPHA:96253, very rare)
- MAN2B1 (mannosidase alpha class 2B member 1): Alpha-mannosidosis, infantile form (ORPHA:309282, occasional)
- KLRC4 (killer cell lectin like receptor C4): Behçet disease (ORPHA:117, occasional)
- USB1 (U6 snRNA biogenesis phosphodiesterase 1): Dyskeratosis congenita (ORPHA:1775, occasional)
- GBA1 (glucosylceramidase beta 1): Gaucher disease type 3 (ORPHA:77261, very frequent); Gaucher disease type I (OMIM:230800); Gaucher disease type 1 (ORPHA:77259, very frequent)
- ACD (ACD shelterin complex subunit and telomerase recruitment factor): Dyskeratosis congenita (ORPHA:1775, occasional)
- HLA-B (major histocompatibility complex, class I, B): Behçet disease (ORPHA:117, occasional)
- CCR1 (C-C motif chemokine receptor 1): Behçet disease (ORPHA:117, occasional)
- IL10 (interleukin 10): Behçet disease (ORPHA:117, occasional)
- IL23R (interleukin 23 receptor): Behçet disease (ORPHA:117, occasional)
- TLR4 (toll like receptor 4): Behçet disease (ORPHA:117, occasional)
- COL2A1 (collagen type II alpha 1 chain): Legg-Calvé-Perthes disease (ORPHA:2380, very frequent)
- FAS (Fas cell surface death receptor): Behçet disease (ORPHA:117, occasional)
- IL12A-AS1 (IL12A antisense RNA 1): Behçet disease (ORPHA:117, occasional)
- MEFV (MEFV innate immunity regulator, pyrin): Behçet disease (ORPHA:117, occasional)
- UBAC2 (UBA domain containing 2): Behçet disease (ORPHA:117, occasional)
- PTPN11 (protein tyrosine phosphatase non-receptor type 11): Metachondromatosis (ORPHA:2499, very frequent)
- NTRK1 (neurotrophic receptor tyrosine kinase 1): Hereditary sensory and autonomic neuropathy type 4 (ORPHA:642, occasional)
- NDC1 (NDC1 transmembrane nucleoporin): neurodevelopmental disorder with achalasia, polyneuropathy, and alacrima (OMIM:621328, 1/1)
- DKC1 (dyskerin pseudouridine synthase 1): Dyskeratosis congenita (ORPHA:1775, occasional)
- NHP2 (NHP2 ribonucleoprotein): Dyskeratosis congenita (ORPHA:1775, occasional)
- CTC1 (CST telomere replication complex component 1): Dyskeratosis congenita (ORPHA:1775, occasional)
- TP53 (tumor protein p53): Cushing disease (ORPHA:96253, very rare)
- C4A (complement C4A (Chido/Rodgers blood group)): Behçet disease (ORPHA:117, occasional)
- PARN (poly(A)-specific ribonuclease): Dyskeratosis congenita (ORPHA:1775, occasional)
- ARSB (arylsulfatase B): mucopolysaccharidosis type 6 (OMIM:253200)
- SH3PXD2B (SH3 and PX domains 2B): Frank-Ter Haar syndrome (ORPHA:137834, very frequent)
- SCARB2 (scavenger receptor class B member 2): Gaucher disease type 1 (ORPHA:77259, very frequent)
- CLCN7 (Cl-/H+ antiporter 7): Albers-Schönberg osteopetrosis (ORPHA:53, very frequent)
- ATRX (ATRX chromatin remodeler): Cushing disease (ORPHA:96253, very rare)
- USP8 (ubiquitin specific peptidase 8): Cushing disease (ORPHA:96253, very rare)
- BRAF (B-Raf proto-oncogene, serine/threonine kinase): Cushing disease (ORPHA:96253, very rare)
- TERC (telomerase RNA component): Dyskeratosis congenita (ORPHA:1775, occasional)
- NR3C1 (nuclear receptor subfamily 3 group C member 1): Cushing disease (ORPHA:96253, very rare)
- IL12A (interleukin 12A): Behçet disease (ORPHA:117, occasional)
- WRAP53 (WD repeat containing antisense to TP53): Dyskeratosis congenita (ORPHA:1775, occasional)
- HPGD (15-hydroxyprostaglandin dehydrogenase): Pachydermoperiostosis (ORPHA:2796, occasional)
- HBB (hemoglobin subunit beta): Sickle cell anemia (ORPHA:232, frequent)
- LMNA (lamin A/C): Hutchinson-Gilford progeria syndrome (ORPHA:740, occasional)
- ZMPSTE24 (zinc metallopeptidase STE24): Hutchinson-Gilford progeria syndrome (ORPHA:740, occasional)

Further genes annotated to more specific terms (38):
- UFSP2 (UFM1 specific peptidase 2)
- SRCAP (Snf2 related CREBBP activator protein)
- ORC1 (origin recognition complex subunit 1)
- ATP7A (ATPase copper transporting alpha)
- MMP13 (matrix metallopeptidase 13)
- PHF6 (PHD finger protein 6)
- KRAS (KRas proto-oncogene, GTPase)
- COL1A1 (collagen type I alpha 1 chain)
- ACTB (actin beta)
- TREX1 (three prime repair exonuclease 1)
- SMAD3 (SMAD family member 3)
- CREBBP (CREB binding lysine acetyltransferase)
- SKIC3 (SKI3 subunit of superkiller complex)
- COL1A2 (collagen type I alpha 2 chain)
- FN1 (fibronectin 1)
- DVL1 (dishevelled segment polarity protein 1)
- WNT5A (Wnt family member 5A)
- COMP (cartilage oligomeric matrix protein)
- EP300 (EP300 lysine acetyltransferase)
- TRPV4 (transient receptor potential cation channel subfamily V member 4)
- MATN3 (matrilin 3)
- FZD2 (frizzled class receptor 2)
- ACTG1 (actin gamma 1)
- RAD21 (RAD21 cohesin complex component)
- RAB3GAP2 (RAB3 GTPase activating non-catalytic protein subunit 2)
- SLC2A10 (solute carrier family 2 member 10)
- EXT1 (exostosin glycosyltransferase 1)
- LMX1B (LIM homeobox transcription factor 1 beta)
- ACAN (aggrecan)
- COL9A2 (collagen type IX alpha 2 chain)
- FGFR1 (fibroblast growth factor receptor 1)
- DVL3 (dishevelled segment polarity protein 3)
- SIL1 (SIL1 nucleotide exchange factor)
- TRPS1 (transcriptional repressor GATA binding 1)
- TONSL (tonsoku like, DNA repair protein)
- UNC45A (unc-45 myosin chaperone A)
- NEK9 (NIMA related kinase 9)
- DYRK1A (dual specificity tyrosine phosphorylation regulated kinase 1A)

Identifier: HP:0010885
Synonyms: Aseptic bone necrosis; Aseptic necrosis; Bone infarction; Death of bone due to decreased blood supply; Ischaemic bone necrosis; Ischemic bone necrosis
Parent terms: is a Abnormal musculoskeletal physiology
Child terms with annotated genes: Juvenile aseptic necrosis (40)
